MTA2 (Homo sapiens): relations recorded in curated interaction databases

MTA2 interacts with ACE2 (BioGRID) [PMID 36057605]; ACTB (IntAct/BioGRID) [PMID 31980649, 35831314]; ACTC1 (BioGRID) [PMID 30890647]; ACTL6A (BioGRID) [PMID 35831314]; ACTR1A (BioGRID) [PMID 35831314]; ADRM1 (BioGRID) [PMID 35831314]; AGO2 (IntAct/DIP) [PMID 19955415]; AHNAK (IntAct/BioGRID) [PMID 31980649]; AIM2 (IntAct/BioGRID) [PMID 25665578]; AKAP8 (DIP) [PMID 23995757]; ALKBH7 (BioGRID) [PMID 33961781]; APPL1 (IntAct/BioGRID/HPRD) [PMID 15016378, 19686092]; APPL2 (IntAct/BioGRID/HPRD) [PMID 15016378]; ARID1A (BioGRID) [PMID 35831314]; ARID4B (BioGRID) [PMID 24981860]; ASF1A (BioGRID) [PMID 34079125]; ASH2L (DIP) [PMID 23995757]; ATG13 (BioGRID) [PMID 35271311]; ATG16L1 (BioGRID) [PMID 30196744]; ATR (BioGRID) [PMID 10545197]; ATRX (BioGRID) [PMID 34780483]; ATXN3L (IntAct/BioGRID) [PMID 30021884]; BACH2 (BioGRID) [PMID 33961781]; BAD (IntAct/BioGRID) [PMID 31980649]; BANF1 (BioGRID) [PMID 19759913].
MTA2 interacts with BAP1 (BioGRID) [PMID 35446349]; BARD1 (BioGRID) [PMID 22990118]; BAZ1A (BioGRID) [PMID 35831314]; BCL11A (IntAct/DIP/BioGRID) [PMID 16091750, 24981860, 26816381]; BCL11B (BioGRID) [PMID 16091750, 33961781]; BCL2L11 (IntAct/BioGRID) [PMID 28514442, 33961781]; BCL2L14 (IntAct/BioGRID) [PMID 26186194, 28514442, 30833792, 33961781]; BCOR (BioGRID) [PMID 23658227]; BEND3 (BioGRID) [PMID 33961781]; BIRC3 (BioGRID) [PMID 30948266]; BOLA2 (IntAct/BioGRID) [PMID 31980649]; BOLA2B (IntAct/BioGRID) [PMID 31980649]; BPTF (DIP/BioGRID) [PMID 23995757, 24981860]; BRCA1 (BioGRID) [PMID 19703393, 25184681]; BRCA2 (IntAct) [PMID 19703393]; BRCC3 (BioGRID) [PMID 22863883]; BRD4 (BioGRID) [PMID 31239290, 32416067, 32744500, 35987950]; BRMS1L (BioGRID) [PMID 24981860]; BTF3 (BioGRID) [PMID 33644029]; BUD13 (BioGRID) [PMID 33961781]; BZW1 (BioGRID) [PMID 35831314]; C17orf49 (DIP/BioGRID) [PMID 23995757, 24981860]; C21orf58 (BioGRID) [PMID 33961781]; C9orf78 (BioGRID) [PMID 35241646]; CAMK2D (IntAct) [PMID 29426014].
MTA2 interacts with CAPRIN1 (BioGRID) [PMID 35831314]; CBX1 (IntAct/BioGRID) [PMID 26496610]; CCDC69 (BioGRID) [PMID 28514442, 33961781]; CCDC71 (BioGRID) [PMID 34780483]; CCNF (BioGRID) [PMID 33729478, 36114006]; CD2AP (BioGRID) [PMID 22863883]; CD8A (HPRD) [PMID 9790534]; CDC25A (BioGRID) [PMID 28675297]; CDC5L (IntAct) [PMID 20467437]; CDK11A (BioGRID) [PMID 36736316]; CDK11B (BioGRID) [PMID 36736316]; CDK18 (BioGRID) [PMID 26186194, 28514442, 33961781]; CDK2AP1 (IntAct/BioGRID) [PMID 24981860, 25123934, 26496610, 33961781]; CDK2AP2 (BioGRID) [PMID 33283408]; CENPA (BioGRID) [PMID 34079125]; CFL1 (IntAct/BioGRID) [PMID 31980649]; CFTR (IntAct) [PMID 36012204]; CGB2 (IntAct/BioGRID) [PMID 28514442, 33961781]; CHAF1A (BioGRID) [PMID 24981860]; CHAF1B (BioGRID) [PMID 24981860]; CHD3 (IntAct/DIP/BioGRID/HPRD) [PMID 10444591, 11297506, 12705869, 19703393, 22939629, 24981860 and 4 more]; CHD4 (IntAct/DIP/BioGRID/HPRD) [PMID 9790534, 12493763, 12920132, 19703393, 20693977, 21670149 and 9 more]; CHD5 (BioGRID) [PMID 24981860, 25247294, 26344197]; CHD7 (BioGRID) [PMID 21532573]; CIC (BioGRID) [PMID 29844126].
MTA2 interacts with CIT (BioGRID) [PMID 31586073]; CPNE5 (IntAct/BioGRID) [PMID 28514442, 33961781]; CPSF2 (BioGRID) [PMID 35831314]; CSNK1E (IntAct/BioGRID) [PMID 23455922]; CSNK2A1 (BioGRID) [PMID 35271311, 36736316]; CSNK2A2 (BioGRID) [PMID 35271311, 36736316]; CSNK2A3 (BioGRID) [PMID 36736316]; CSNK2B (BioGRID) [PMID 35271311]; CTBP1 (IntAct) [PMID 31041561]; CTBP2 (BioGRID) [PMID 30585266]; CTNNB1 (BioGRID) [PMID 35831314]; CUL3 (IntAct/BioGRID) [PMID 21145461, 35563538]; CUL4B (BioGRID) [PMID 34026424]; CXXC1 (DIP) [PMID 23995757]; DCAF6 (BioGRID) [PMID 36688959]; DCTN1 (BioGRID) [PMID 35831314]; DCTN2 (BioGRID) [PMID 35831314]; DDB1 (BioGRID) [PMID 34026424]; DDRGK1 (BioGRID) [PMID 32807901]; DDX3X (BioGRID) [PMID 34445801]; DENND6B (IntAct/BioGRID) [PMID 30021884]; DHX30 (IntAct/BioGRID) [PMID 31980649]; DISC1 (IntAct) [PMID 31413325]; DLST (IntAct/BioGRID) [PMID 29128334]; DNMT1 (IntAct/BioGRID) [PMID 21670149, 23708667, 27728808].
MTA2 interacts with DNMT3B (BioGRID) [PMID 23708667]; DOT1L (BioGRID) [PMID 35850772]; DPF2 (BioGRID) [PMID 35831314]; DPY30 (IntAct/DIP/BioGRID) [PMID 23995757, 24981860]; DUSP23 (BioGRID) [PMID 28675297]; E2F4 (BioGRID) [PMID 35253629]; EED (BioGRID) [PMID 24981860]; EEF1B2 (IntAct/BioGRID) [PMID 31980649]; EEF1E1 (IntAct/BioGRID) [PMID 31980649]; EEF1G (IntAct/BioGRID) [PMID 31980649]; EFTUD2 (BioGRID) [PMID 35831314]; EHBP1L1 (BioGRID) [PMID 22863883]; EHMT2 (IntAct) [PMID 18451879, 26028330]; EIF3A (HPRD) [PMID 9790534]; ELAVL1 (BioGRID) [PMID 19322201]; EMC8 (BioGRID) [PMID 35271311]; EMC9 (BioGRID) [PMID 35271311]; EML4 (BioGRID) [PMID 35831314]; EP300 (BioGRID) [PMID 30110629, 33742100]; ERCC6 (BioGRID) [PMID 26030138, 31722399]; ESR1 (BioGRID) [PMID 16645043]; ESR2 (IntAct/BioGRID) [PMID 21182203, 29509190]; EZH2 (DIP/BioGRID) [PMID 19955415, 24981860, 36517590]; FAM219A (IntAct/BioGRID) [PMID 26186194, 28514442, 33961781]; FAM43A (BioGRID) [PMID 33961781].
MTA2 interacts with FANCD2 (BioGRID) [PMID 31180492]; FBL (IntAct/BioGRID) [PMID 31980649]; FBLN5 (HPRD) [PMID 12493763]; FKBP3 (BioGRID) [PMID 12920132]; FLII (BioGRID) [PMID 35831314]; FNBP1 (BioGRID) [PMID 35831314]; FOXC1 (BioGRID) [PMID 34551306]; FOXK2 (BioGRID) [PMID 27773593]; FZR1 (BioGRID) [PMID 33306668]; G3BP1 (IntAct/BioGRID) [PMID 31980649]; GATA4 (BioGRID) [PMID 35182466]; GATAD1 (IntAct/BioGRID) [PMID 24981860, 26496610]; GATAD2A (IntAct/DIP/BioGRID) [PMID 22939629, 24981860, 25150861, 26344197, 28514442, 33283408 and 2 more]; GATAD2B (IntAct/DIP/BioGRID) [PMID 11756549, 22939629, 24981860, 25150861, 26186194, 26344197 and 4 more]; GET4 (BioGRID) [PMID 22863883]; GIGYF2 (BioGRID) [PMID 35831314]; GOLGA3 (BioGRID) [PMID 35831314]; GPHN (BioGRID) [PMID 22863883]; GSE1 (BioGRID) [PMID 35831314]; GTF2E2 (BioGRID) [PMID 17643375]; GTF2I (BioGRID/HPRD) [PMID 12493763, 35831314]; H2AX (BioGRID) [PMID 28242625, 31504778]; H2AZ1 (BioGRID) [PMID 28242625, 35271311]; H2BC21 (BioGRID) [PMID 35271311]; H2BC3 (BioGRID) [PMID 27248496].
MTA2 interacts with H3-3A (IntAct/BioGRID) [PMID 18485871, 36089195]; H3-3B (IntAct/BioGRID) [PMID 18485871, 36089195]; H3-4 (BioGRID) [PMID 23281010]; H3C1 (BioGRID) [PMID 11850410, 26527279, 33961781, 36089195]; H3C10 (BioGRID) [PMID 11850410, 26527279, 33961781, 36089195]; H3C11 (BioGRID) [PMID 11850410, 26527279, 33961781, 36089195]; H3C12 (BioGRID) [PMID 11850410, 26527279, 33961781, 36089195]; H3C13 (IntAct/BioGRID) [PMID 18485871, 35831314]; H3C14 (IntAct/BioGRID) [PMID 18485871, 35831314]; H3C15 (IntAct/BioGRID) [PMID 18485871, 35831314]; H3C2 (BioGRID) [PMID 11850410, 26527279, 33961781, 36089195]; H3C3 (BioGRID) [PMID 11850410, 26527279, 33961781, 36089195]; H3C4 (BioGRID) [PMID 11850410, 26527279, 33961781, 36089195]; H3C6 (BioGRID) [PMID 11850410, 26527279, 33961781, 36089195]; H3C7 (BioGRID) [PMID 11850410, 26527279, 33961781, 36089195]; H3C8 (BioGRID) [PMID 11850410, 26527279, 33961781, 36089195]; H4C1 (IntAct/BioGRID) [PMID 21983900, 27248496, 30804502]; H4C11 (IntAct/BioGRID) [PMID 21983900, 27248496, 30804502]; H4C12 (IntAct/BioGRID) [PMID 21983900, 27248496, 30804502]; H4C13 (IntAct/BioGRID) [PMID 21983900, 27248496, 30804502]; H4C14 (IntAct/BioGRID) [PMID 21983900, 27248496, 30804502]; H4C15 (IntAct/BioGRID) [PMID 21983900, 27248496, 30804502]; H4C16 (IntAct/BioGRID) [PMID 21983900, 27248496, 30804502]; H4C2 (IntAct/BioGRID) [PMID 21983900, 27248496, 30804502]; H4C3 (IntAct/BioGRID) [PMID 21983900, 27248496, 30804502].
MTA2 interacts with H4C4 (IntAct/BioGRID) [PMID 21983900, 27248496, 30804502]; H4C5 (IntAct/BioGRID) [PMID 21983900, 27248496, 30804502]; H4C6 (IntAct/BioGRID) [PMID 21983900, 27248496, 30804502]; H4C8 (IntAct/BioGRID) [PMID 21983900, 27248496, 30804502]; H4C9 (IntAct/BioGRID) [PMID 21983900, 27248496, 30804502]; HAPSTR1 (BioGRID) [PMID 35776542]; HAT1 (BioGRID) [PMID 24981860]; HCFC1 (DIP) [PMID 23995757]; HDAC1 (IntAct/DIP/BioGRID/HPRD) [PMID 9790534, 10444591, 11102443, 11171972, 11297506, 11602581 and 33 more]; HDAC2 (IntAct/DIP/BioGRID/HPRD) [PMID 9790534, 10444591, 11102443, 11297506, 12493763, 12705869 and 19 more]; HDAC5 (BioGRID) [PMID 21081666]; HEXIM1 (BioGRID) [PMID 29845934]; HJURP (BioGRID) [PMID 24981860]; HMG20A (IntAct/BioGRID) [PMID 26496610]; HMG20B (BioGRID/HPRD) [PMID 12493763, 35831314]; HMGA1 (BioGRID) [PMID 35271311]; HMGXB4 (DIP/BioGRID) [PMID 23995757, 24981860]; HNRNPC (BioGRID) [PMID 35831314]; HNRNPD (BioGRID) [PMID 18413351]; HNRNPM (BioGRID) [PMID 22939629]; HNRNPR (BioGRID) [PMID 22863883]; HSP90AA1 (IntAct/BioGRID) [PMID 31980649]; HSPA1A (BioGRID) [PMID 32687490]; HSPA1B (BioGRID) [PMID 32687490]; HSPA7 (BioGRID) [PMID 32687490].
MTA2 interacts with HSPA8 (IntAct/BioGRID) [PMID 31980649, 32687490]; HTR4 (HPRD) [PMID 12493763]; IKZF1 (IntAct/BioGRID) [PMID 28514442, 33961781, 35583604]; IKZF3 (BioGRID) [PMID 35583604]; JUN (IntAct) [PMID 25609649]; KDM1A (IntAct/BioGRID/HPRD) [PMID 12493763, 19703393, 21670149, 21937684, 35831314]; KDM5B (BioGRID) [PMID 21937684]; KHDRBS1 (IntAct/BioGRID) [PMID 31980649]; KIF14 (BioGRID) [PMID 31586073]; KMT2B (DIP) [PMID 23995757]; KMT5A (IntAct) [PMID 21983900]; KPNA1 (IntAct/BioGRID) [PMID 26496610, 33961781]; KPNA2 (IntAct/BioGRID) [PMID 28179136, 33961781, 35831314]; KPNA4 (BioGRID) [PMID 35271311]; KPNB1 (IntAct/BioGRID) [PMID 28179136]; L3MBTL2 (IntAct/BioGRID) [PMID 28514442, 33961781]; LARP7 (BioGRID) [PMID 22863883, 29845934]; LATS1 (BioGRID) [PMID 35941108]; LATS2 (IntAct/BioGRID) [PMID 32707033]; LIMA1 (IntAct/BioGRID) [PMID 31980649]; LIN37 (BioGRID) [PMID 24981860]; LIN52 (BioGRID) [PMID 24981860]; LIN9 (BioGRID) [PMID 24981860]; LRPPRC (IntAct/BioGRID) [PMID 31980649]; LRRFIP1 (BioGRID) [PMID 35831314].
MTA2 interacts with LRRK2 (IntAct) [PMID 31046837]; LSM8 (BioGRID) [PMID 22863883]; MACROH2A1 (BioGRID) [PMID 28242625]; MAD2L1 (BioGRID) [PMID 33961781]; MAP4 (BioGRID) [PMID 22863883]; MARCHF5 (BioGRID) [PMID 34747980]; MBD2 (IntAct/BioGRID/HPRD) [PMID 9790534, 10444591, 11102443, 11297506, 24981860, 25753662 and 2 more]; MBD3 (BIND/IntAct/BioGRID/HPRD) [PMID 9790534, 10444591, 11297506, 12124384, 12354758, 12705869 and 6 more]; MBD3L1 (IntAct/BioGRID/HPRD) [PMID 15456747, 26186194, 28514442, 33961781]; MBD3L2 (BioGRID) [PMID 15701600, 33961781]; MECOM (BioGRID) [PMID 30462309, 33961781]; MED30 (IntAct/BioGRID) [PMID 20211142]; MEN1 (BioGRID) [PMID 35850772]; MEPCE (BioGRID) [PMID 29845934]; MOB3C (BioGRID) [PMID 37536630]; MRPS14 (IntAct/BioGRID) [PMID 31980649]; MRPS23 (IntAct/BioGRID) [PMID 31980649]; MRPS34 (IntAct/BioGRID) [PMID 31980649]; MTA1 (DIP/BioGRID/HPRD) [PMID 12493763, 12920132, 15456747, 21670149, 24981860, 25150861 and 3 more]; MTA3 (IntAct/DIP/BioGRID/HPRD) [PMID 12705869, 21258344, 24981860, 25150861, 26344197]; MTF2 (BioGRID) [PMID 24981860]; MTMR14 (IntAct/BioGRID) [PMID 31980649]; MTOR (BioGRID) [PMID 22863883]; MYBL2 (BioGRID) [PMID 24981860]; MYC (BioGRID) [PMID 29467282, 36424410].
MTA2 interacts with MYH10 (BioGRID) [PMID 35831314]; MYH9 (BioGRID) [PMID 35831314]; MYPN (BioGRID) [PMID 26344197]; NAA15 (BioGRID) [PMID 35831314]; NAA40 (BioGRID) [PMID 33916271]; NACC2 (BioGRID) [PMID 22926524]; NANOG (BioGRID) [PMID 26687479]; NASP (BioGRID) [PMID 35831314]; NCAPD2 (BioGRID) [PMID 35831314]; NCAPG (BioGRID) [PMID 35831314]; NCAPH (BioGRID) [PMID 35831314]; NFATC2 (BioGRID) [PMID 27637333]; NFX1 (BioGRID) [PMID 31059266]; NIPSNAP2 (IntAct/BioGRID) [PMID 20562859]; NKX2-1 (BioGRID) [PMID 28192407]; NPM1 (BioGRID) [PMID 24821728]; NR2C1 (BioGRID) [PMID 21670149]; NR2C2 (BioGRID) [PMID 30463901]; NR3C1 (BioGRID) [PMID 22863883]; NR4A1 (BioGRID) [PMID 19321449]; NTRK1 (BioGRID) [PMID 25921289]; NUCKS1 (BioGRID) [PMID 35271311]; NUP43 (BioGRID) [PMID 37689310]; OBSL1 (BioGRID) [PMID 24711643]; OTUD3 (BioGRID) [PMID 31266968].
MTA2 interacts with PABPC1 (IntAct/BioGRID) [PMID 31980649]; PABPC3 (IntAct/BioGRID) [PMID 31980649]; PARK7 (IntAct/BioGRID) [PMID 20127688]; PARP1 (BioGRID) [PMID 34079125, 35013556, 35271311, 35831314]; PCBP1 (IntAct/BioGRID) [PMID 31980649]; PCNT (IntAct/BioGRID) [PMID 17626165, 26496610]; PDHA1 (IntAct/BioGRID) [PMID 29128334]; PFKP (BioGRID) [PMID 35831314]; PHF1 (BioGRID) [PMID 24981860, 29846670]; PHF12 (BioGRID) [PMID 24981860]; PHF20L1 (IntAct/BioGRID) [PMID 26186194, 28514442]; PI4KB (IntAct) [PMID 23572552]; PIMREG (IntAct/DIP/BioGRID) [PMID 18757745, 33961781]; PINK1 (BioGRID) [PMID 31300519]; PLEKHA4 (BioGRID) [PMID 31091453]; PMEPA1 (BioGRID) [PMID 31605013]; PML (BioGRID) [PMID 24821728]; POC5 (IntAct) [PMID 35709258]; POLR1G (BioGRID) [PMID 34079125]; POLR2A (BioGRID) [PMID 22863883]; POLR2C (BioGRID) [PMID 22863883]; PPP4R1 (BioGRID) [PMID 22863883]; PPP4R3A (BioGRID) [PMID 22863883, 35831314]; PPP6R3 (BioGRID) [PMID 35831314]; PRDM16 (BioGRID) [PMID 30462309].
MTA2 interacts with PRKDC (BioGRID) [PMID 35831314]; PRKN (BioGRID) [PMID 35256949, 35509820, 35987950]; PRMT5 (BioGRID) [PMID 35831314]; PSMA5 (BioGRID) [PMID 34831298]; PTOV1 (IntAct/BioGRID) [PMID 27173435]; PTPDC1 (BioGRID) [PMID 28675297]; PTPN7 (BioGRID) [PMID 28675297]; PWWP2A (BioGRID) [PMID 24981860]; PYHIN1 (BioGRID) [PMID 28077445]; RABEP2 (BioGRID) [PMID 22863883]; RABL6 (BioGRID) [PMID 35831314]; RAD18 (BioGRID) [PMID 31076518]; RAD21 (BioGRID) [PMID 35831314]; RAF1 (BioGRID) [PMID 36244648]; RAN (BioGRID) [PMID 35831314]; RARA (BioGRID) [PMID 24821728]; RBBP4 (IntAct/DIP/BioGRID/HPRD) [PMID 9790534, 10444591, 11297506, 11602581, 12493763, 12705869 and 20 more]; RBBP5 (DIP/BioGRID) [PMID 23995757, 35831314]; RBBP7 (IntAct/DIP/BioGRID/HPRD) [PMID 9790534, 10444591, 11297506, 12493763, 12705869, 12920132 and 17 more]; RBM14 (BioGRID) [PMID 35831314]; RBX1 (BioGRID) [PMID 34026424]; RCOR1 (IntAct/BioGRID/HPRD) [PMID 12493763, 19703393, 35831314]; RECQL4 (BioGRID) [PMID 29229926]; RELA (BioGRID) [PMID 35831314]; RFX3 (IntAct/BioGRID) [PMID 27173435].
MTA2 interacts with RIGI (BioGRID) [PMID 32513696]; RNF113A (BioGRID) [PMID 35819319]; RNF2 (BioGRID) [PMID 24457600]; RO60 (BioGRID) [PMID 35831314]; ROCK2 (BioGRID) [PMID 22863883]; RPP25 (BioGRID) [PMID 22863883]; RPS3A (BioGRID) [PMID 35831314]; RTCB (IntAct/BioGRID) [PMID 27173435]; RUFY1 (BioGRID) [PMID 36282215]; RUNX1 (BioGRID) [PMID 28533407]; RUVBL1 (BioGRID) [PMID 35831314]; SALL1 (BioGRID) [PMID 33961781, 34795231]; SALL4 (BioGRID) [PMID 33961781]; SAP130 (BioGRID) [PMID 24981860]; SAP18 (BioGRID) [PMID 35831314]; SAP30 (BioGRID/HPRD) [PMID 9790534, 10444591, 24981860, 35831314]; SATB1 (BioGRID/HPRD) [PMID 12374985]; SATB2 (DIP/BioGRID) [PMID 18333962, 23995757]; SETD1A (BioGRID) [PMID 31076518]; SH3KBP1 (IntAct/BioGRID) [PMID 31980649]; SHPRH (BioGRID) [PMID 24981860]; SIN3A (BioGRID/HPRD) [PMID 9790534, 11602581, 12493763, 12920132, 24981860, 35831314]; SIN3B (BioGRID) [PMID 24981860]; SIRT1 (BioGRID) [PMID 34163012]; SIRT6 (BioGRID) [PMID 24169447].
MTA2 interacts with SIRT7 (BioGRID) [PMID 22586326]; SLC25A5 (IntAct/BioGRID) [PMID 31980649]; SLIRP (IntAct/BioGRID) [PMID 31980649]; SMAD2 (BioGRID) [PMID 35831314]; SMAD3 (BioGRID) [PMID 35831314]; SMARCA1 (DIP/BioGRID) [PMID 23995757, 24981860]; SMARCA2 (BioGRID) [PMID 35831314]; SMARCA4 (BioGRID) [PMID 35271311, 35831314]; SMARCA5 (DIP/BioGRID) [PMID 23995757, 24981860, 35831314]; SMARCAD1 (BioGRID) [PMID 21549307]; SMARCB1 (BioGRID) [PMID 35831314]; SMARCC1 (BioGRID) [PMID 35831314]; SMARCC2 (BioGRID) [PMID 35831314]; SMARCD2 (BioGRID) [PMID 35831314]; SMARCE1 (BioGRID) [PMID 35831314]; SMC1A (BioGRID) [PMID 35831314]; SMC2 (BioGRID) [PMID 35831314]; SMC3 (BioGRID) [PMID 35831314]; SMC4 (BioGRID) [PMID 35831314]; SNAI1 (BioGRID) [PMID 34026424]; SNF8 (BioGRID) [PMID 35831314]; SNRNP35 (HPRD) [PMID 12493763]; SNRNP70 (BioGRID) [PMID 35831314]; SNW1 (IntAct) [PMID 20467437]; SOX2 (BioGRID) [PMID 21532573].
MTA2 interacts with SPAG9 (BioGRID) [PMID 22863883, 35831314]; SPEN (HPRD) [PMID 11331609]; SPMAP2 (BioGRID) [PMID 33961781]; SRRM2 (BioGRID) [PMID 16159877]; SSRP1 (BioGRID) [PMID 35271311]; STAG1 (BioGRID) [PMID 35831314]; STAG2 (BioGRID) [PMID 35831314]; STAU1 (BioGRID) [PMID 30948266]; STIP1 (BioGRID) [PMID 33239621]; STMN2 (BioGRID) [PMID 33961781]; SUB1 (BioGRID) [PMID 35831314]; SUDS3 (BioGRID) [PMID 24981860]; SUMO2 (BioGRID) [PMID 19394292, 32786267]; SUZ12 (BioGRID) [PMID 24981860]; SYMPK (BioGRID) [PMID 35831314]; TAF6 (BioGRID) [PMID 35831314]; TBX5 (BioGRID) [PMID 35182466]; TCF19 (IntAct/BioGRID) [PMID 28514442, 33961781]; TCF20 (IntAct/BioGRID) [PMID 26496610]; TCF7L2 (IntAct/BioGRID) [PMID 30833792]; TGOLN2 (BioGRID) [PMID 35696571]; TIPARP (BioGRID) [PMID 35439318]; TMOD3 (IntAct/BioGRID) [PMID 31980649]; TNPO1 (BioGRID) [PMID 35831314]; TOP1 (BioGRID) [PMID 35271311].
MTA2 interacts with TOP2A (DIP/BioGRID) [PMID 19955415, 35271311]; TOP2B (BioGRID) [PMID 11062478]; TOP3B (BioGRID) [PMID 35748872]; TP53 (BIND/BioGRID/HPRD) [PMID 11099047, 12920132, 32807901]; TP53BP1 (BioGRID) [PMID 22990118]; TRIM14 (BioGRID) [PMID 29053956]; TRIM28 (BioGRID) [PMID 22863883, 32068487]; TRIM35 (IntAct/BioGRID) [PMID 28514442, 33961781]; TRIM67 (BioGRID) [PMID 36215168]; TRPS1 (BioGRID) [PMID 33961781]; TSC22D3 (IntAct/BioGRID) [PMID 21988832]; TSSC4 (BioGRID) [PMID 28561026]; TTK (BioGRID) [PMID 36736316]; TUFM (IntAct/BioGRID) [PMID 31980649]; TWIST1 (IntAct/BioGRID) [PMID 20714342, 21983900, 22457607]; UBE3C (IntAct/BioGRID) [PMID 21988832]; UFL1 (BioGRID) [PMID 32807901]; ULK2 (IntAct) [PMID 20562859]; UNK (BioGRID) [PMID 25737280]; USP11 (BioGRID) [PMID 31504778]; USP15 (BioGRID) [PMID 35831314]; USP47 (BioGRID) [PMID 35831314]; VCP (BioGRID) [PMID 35831314]; VIRMA (BioGRID) [PMID 29507755]; WARS1 (IntAct/BioGRID) [PMID 31980649].
MTA2 interacts with WDR5 (DIP/BioGRID) [PMID 23995757, 35831314]; WDR77 (BioGRID) [PMID 28977470]; WDR88 (IntAct/BioGRID) [PMID 30021884]; XPO1 (IntAct/DIP) [PMID 19955415]; XRCC6 (BioGRID) [PMID 35831314]; XYLT2 (IntAct/BioGRID) [PMID 27173435]; YWHAE (BioGRID) [PMID 23472066]; YY1 (BioGRID) [PMID 12920132]; ZBED1 (IntAct/BioGRID) [PMID 28514442, 33961781]; ZBTB1 (BioGRID) [PMID 24657165]; ZBTB16 (BioGRID) [PMID 24821728]; ZBTB2 (BioGRID) [PMID 33301849]; ZBTB7A (IntAct/DIP/BioGRID) [PMID 23658227, 26446488, 26816381]; ZDHHC1 (IntAct/BioGRID) [PMID 28514442]; ZEB2 (IntAct/BioGRID) [PMID 18182442, 26028330, 34026424]; ZFPM2 (BioGRID) [PMID 18067919]; ZGPAT (IntAct/BioGRID) [PMID 19644445, 24116224]; ZMYM2 (BioGRID/HPRD) [PMID 12493763, 35831314]; ZMYM3 (BioGRID/HPRD) [PMID 12493763, 35831314]; ZMYND8 (IntAct/BioGRID) [PMID 25593309, 26496610, 31753913]; ZNF219 (IntAct/BioGRID) [PMID 26186194, 28514442, 33961781]; ZNF263 (BioGRID) [PMID 32051553]; ZNF462 (DIP) [PMID 23995757]; ZNF512B (BioGRID) [PMID 24981860, 33961781]; ZNF598 (BioGRID) [PMID 28685749].
MTA2 interacts with ZNF800 (IntAct/BioGRID) [PMID 28514442, 33961781]; ZNF827 (IntAct/DIP/BioGRID) [PMID 25150861]; ZNRD2 (BioGRID) [PMID 33961781]; ZRANB1 (BioGRID) [PMID 35944360].
MTA2 is in a complex with ACTB (CORUM) [PMID 16217013]; ACTL6A (CORUM) [PMID 16217013]; ARID1A (CORUM) [PMID 16217013]; BAZ1A (CORUM) [PMID 12198550]; BCL6 (CORUM) [PMID 15454082]; CHD3 (IntAct/CORUM) [PMID 11102443, 12198550, 12453419, 12493763, 14681455, 16428440 and 6 more]; CHD4 (IntAct/CORUM) [PMID 9790534, 10444591, 11099047, 11297506, 11756549, 12493763 and 11 more]; CPSF2 (CORUM) [PMID 12453419]; DPF2 (CORUM) [PMID 16217013]; EFTUD2 (CORUM) [PMID 12453419]; GATAD2A (IntAct/CORUM) [PMID 11102443, 14681455, 16428440, 21734722, 23340908, 23791785 and 3 more]; GATAD2B (IntAct/CORUM) [PMID 11297506, 11756549, 14681455, 16217013, 16428440, 21734722 and 5 more]; GSE1 (CORUM) [PMID 12493763]; GTF2I (CORUM) [PMID 12493763]; HDAC1 (IntAct/CORUM) [PMID 9790534, 10444591, 11099047, 11102443, 11297506, 11756549 and 14 more]; HDAC2 (IntAct/CORUM) [PMID 9790534, 10444591, 11102443, 11297506, 11756549, 12198550 and 13 more]; HMG20B (CORUM) [PMID 12493763]; HNRNPC (CORUM) [PMID 16217013]; KDM1A (CORUM) [PMID 11102443, 12453419, 12493763]; KMT2A (CORUM) [PMID 12453419]; MBD2 (IntAct/CORUM) [PMID 10444591, 11102443, 11297506, 11756549, 12198550, 14681455 and 8 more]; MBD3 (IntAct/CORUM) [PMID 9790534, 10444591, 11099047, 11102443, 11297506, 11756549 and 12 more]; MTA1 (IntAct/CORUM) [PMID 12198550, 12493763, 14681455, 16428440, 21734722, 23340908 and 4 more]; MTA3 (IntAct/CORUM) [PMID 14681455, 15454082, 16428440, 21734722, 23340908, 23791785 and 3 more]; PHF21A (CORUM) [PMID 12493763].
MTA2 is in a complex with RAD21 (CORUM) [PMID 12198550]; RAN (CORUM) [PMID 12453419]; RBBP4 (IntAct/CORUM) [PMID 9790534, 10444591, 11099047, 11102443, 11297506, 11756549 and 13 more]; RBBP5 (CORUM) [PMID 12453419]; RBBP7 (IntAct/CORUM) [PMID 9790534, 10444591, 11102443, 11297506, 11756549, 12198550 and 12 more]; RCOR1 (CORUM) [PMID 11102443, 12493763]; SAP18 (CORUM) [PMID 12453419]; SAP30 (CORUM) [PMID 12453419]; SIN3A (CORUM) [PMID 12453419, 12493763, 12920132]; SMARCA2 (CORUM) [PMID 12453419]; SMARCA4 (CORUM) [PMID 16217013]; SMARCA5 (CORUM) [PMID 12198550, 12453419]; SMARCB1 (CORUM) [PMID 12453419, 16217013]; SMARCC1 (CORUM) [PMID 12453419, 16217013]; SMARCC2 (CORUM) [PMID 12453419, 16217013]; SMARCD2 (CORUM) [PMID 16217013]; SMARCE1 (CORUM) [PMID 16217013]; SMC1A (CORUM) [PMID 12198550]; SMC3 (CORUM) [PMID 12198550]; STAG1 (CORUM) [PMID 12198550]; STAG2 (CORUM) [PMID 12198550]; SYMPK (CORUM) [PMID 12453419]; TAF1 (CORUM) [PMID 12453419]; TAF12 (CORUM) [PMID 12453419]; TAF6 (CORUM) [PMID 12453419].
MTA2 is in a complex with TAF9 (CORUM) [PMID 12453419]; TBP (CORUM) [PMID 12453419]; TWIST1 (CORUM) [PMID 20714342]; WDR5 (CORUM) [PMID 12453419]; ZMYM2 (CORUM) [PMID 12493763]; ZMYM3 (CORUM) [PMID 12493763].